Compounds and their targets, DrugCentral
Organism: Plasmodium vivax

proguanil: Bifunctional dihydrofolate reductase-thymidylate synthase (O02604; enzyme)
